PMC8924128-Table 1.docx-0-ACVR2B ACVR2B
Homo sapiens, Enrichr library Rummagene kinases

Study: PMC8924128
Set type: gene sets mined from supplementary tables of open-access papers
Resource: https://rummagene.com/

Genes (48):
- APOBEC2 (apolipoprotein B mRNA editing enzyme catalytic subunit 2)
- BBIP1 (BBSome interacting protein 1)
- BCL6 (BCL6 transcription repressor)
- CACNA1C (calcium voltage-gated channel subunit alpha1 C)
- CDH1 (cadherin 1)
- CHRAC1 (chromatin accessibility complex subunit 1)
- COL3A1 (collagen type III alpha 1 chain)
- CUL3 (cullin 3)
- DNAI1 (dynein axonemal intermediate chain 1)
- DTNA (dystrobrevin alpha)
- EMD (emerin)
- FGB (fibrinogen beta chain)
- FOXH1 (forkhead box H1)
- GATA6 (GATA binding protein 6)
- GPC3 (glypican 3)
- HES1 (hes family bHLH transcription factor 1)
- IER2 (immediate early response 2)
- IL10 (interleukin 10)
- KCND3 (potassium voltage-gated channel subfamily D member 3)
- KCNJ8 (potassium inwardly rectifying channel subfamily J member 8)
- KIF3B (kinesin family member 3B)
- LDB3 (LIM domain binding 3)
- MARK2 (microtubule affinity regulating kinase 2)
- MICA (MHC class I polypeptide-related sequence A)
- MICB (MHC class I polypeptide-related sequence B)
- MYH11 (myosin heavy chain 11)
- MYRF (myelin regulatory factor)
- NFATC3 (nuclear factor of activated T cells 3)
- NOS3 (nitric oxide synthase 3)
- NSD1 (nuclear receptor binding SET domain protein 1)
- PCSK5 (proprotein convertase subtilisin/kexin type 5)
- PKP2 (plakophilin 2)
- PRKAB2 (protein kinase AMP-activated non-catalytic subunit beta 2)
- PTPN22 (protein tyrosine phosphatase non-receptor type 22)
- RECQL5 (RecQ like helicase 5)
- RPSA (ribosomal protein SA)
- RPSA2 (ribosomal protein SA 2)
- SCN5A (sodium voltage-gated channel alpha subunit 5)
- SGCD (sarcoglycan delta)
- SMAD5 (SMAD family member 5)
- SOX17 (SRY-box transcription factor 17)
- TBX20 (T-box transcription factor 20)
- TGFBR1 (transforming growth factor beta receptor 1)
- TNNC1 (troponin C1, slow skeletal and cardiac type)
- TTC21B (tetratricopeptide repeat domain 21B)
- USF1 (upstream transcription factor 1)
- WNT3A (Wnt family member 3A)
- ZNHIT3 (zinc finger HIT-type containing 3)
